Organism: Homo sapiens
Source: miEAA, GO Annotations indirect mature

microRNAs (74):
hsa-miR-106a-5p, hsa-miR-106b-5p, hsa-miR-1245a, hsa-miR-1252-3p, hsa-miR-1273h-3p, hsa-miR-128-3p, hsa-miR-17-5p, hsa-miR-20a-5p, hsa-miR-20b-5p, hsa-miR-216a-3p, hsa-miR-219a-2-3p, hsa-miR-219b-3p, hsa-miR-223-5p, hsa-miR-24-3p, hsa-miR-2467-3p, hsa-miR-27a-3p, hsa-miR-27b-3p, hsa-miR-3120-3p, hsa-miR-3136-3p, hsa-miR-324-5p, hsa-miR-328-3p, hsa-miR-335-3p, hsa-miR-335-5p, hsa-miR-3609, hsa-miR-3646,
hsa-miR-3678-3p, hsa-miR-3681-3p, hsa-miR-375-3p, hsa-miR-3919, hsa-miR-4284, hsa-miR-4482-3p, hsa-miR-4684-3p, hsa-miR-4796-3p, hsa-miR-4797-3p, hsa-miR-4797-5p, hsa-miR-510-5p, hsa-miR-511-3p, hsa-miR-513a-5p, hsa-miR-519d-3p, hsa-miR-526b-3p, hsa-miR-545-5p, hsa-miR-548ac, hsa-miR-548ae-3p, hsa-miR-548ah-3p, hsa-miR-548ah-5p, hsa-miR-548aj-3p, hsa-miR-548am-3p, hsa-miR-548aq-3p, hsa-miR-548az-5p, hsa-miR-548bb-3p,
hsa-miR-548d-3p, hsa-miR-548h-3p, hsa-miR-548j-3p, hsa-miR-548t-5p, hsa-miR-548x-3p, hsa-miR-548z, hsa-miR-5591-3p, hsa-miR-5683, hsa-miR-576-3p, hsa-miR-586, hsa-miR-633, hsa-miR-6501-3p, hsa-miR-6504-3p, hsa-miR-660-5p, hsa-miR-6773-3p, hsa-miR-7155-3p, hsa-miR-7159-3p, hsa-miR-744-3p, hsa-miR-8057, hsa-miR-8062, hsa-miR-8066, hsa-miR-8068, hsa-miR-8079, hsa-miR-93-5p

microRNA set: glucosylceramide biosynthetic process (GO:0006679)
